Gene list: PMC4951236-oncotarget-07-17608-s002.xlsx-Sheet1-Supplementary Table 1 Binders Of EGFR Predicted By OncoBinder Or Coexpression-based Algorithms EGFR
Species: Homo sapiens
Database: Enrichr library Rummagene kinases
Study: PMC4951236
Set type: gene sets mined from supplementary tables of open-access papers
Resource: https://rummagene.com/

Genes (587):
PRKCA, RPA1, HUWE1, RBM10, CSK, EIF2B4, MAPK8, DNAJC11, SLA2, SCFD1, TIMM23, SDF2L1, ARHGEF2, LGALS8, CTBP1, ITCH, DCN, SHC1, IPO4, TMEM97, LANCL1, CDK1, PFKP, ALDH3A2, ATP5MGL,
TOMM22, HSP90AA1, PTPN18, TUBB6, CBLB, EIF3K, SLC3A2, PIK3CB, PEX19, PFKM, XRCC5, EMC3, VPS4B, PRKAA1, HACL2, SULT1A1, OXSR1, FBL, DIMT1, LRPPRC, NUBP2, IPO9, RFC4, RPS15A, PNO1,
ITGB2, PIK3R1, CALM1, FARSA, CDH1, TUBB4A, HSPA4, WASF3, SUGP2, TBL3, CEBPZ, PPP2R1B, ATP5F1A, IDH3B, CCDC47, IQGAP3, SRC, EXOC3, TRAPPC3, TARS2, VAC14, SH2D3C, FLOT2, EIF2B3, SRPRA,
PLCG2, SPINDOC, NUP153, PPP2R1A, HSP90AB3P, EHD1, STK26, ARFGEF1, PDXDC1, NGLY1, RCN2, PDGFRA, SOS1, TRMT2A, ATP6V1H, PPP2R2A, IKBKG, GEMIN4, RGS4, PPARGC1A, TRAF2, TUBGCP2, BAIAP2, YARS1, HSP90B2P,
JUP, MAP2K3, EMD, XPO1, EPHA2, ATP2B1, ZAP70, TUBG1, RAPGEF1, RPL23, USP9X, YWHAZ, PIK3R2, SNRPD2, TPP1, SULT1A2, S100A4, NCAPH, PRIM1, VAPA, CAVIN1, AP1G2, LIMA1, NUP93, TTI1,
HCK, MYCBP, AP1G1, HNRNPH1, DNAJB11, THADA, IRS2, HSD17B10, ITPA, PANK4, SNRPA1, ITK, RAF1, OPA1, ARHGAP1, RIOK1, TIMM23B, CKAP2, AK4P3, ATP1B1, PSMD1, TNFRSF10A, RNF213, PIM1, FDPS,
ATP5F1C, EPRS1, HDAC7, STAP2, LTN1, AP1S2, NSUN2, MAP4K1, PTPRF, PTPN11, LAT, DNM1L, EIF2B1, RBM41, CSNK2A3, EEF1B2, HSPA8, MYO1B, IDH2, VAV2, IPO5, TRMT10C, AKT1, CAMLG, PDCD6IP,
ABL1, TNFRSF10B, SRPRB, AP2A1, RPL38, AP2B1, ECPAS, TNPO1, SLC12A2, HOXC10, NAA10, SSR4, IRS4, RPL22, TUBA1A, HSP90AA4P, SEC61A1, CDIPT, WDR26, TNFRSF1A, HSPA1A, NCK1, DDX60, UFL1, TNPO2,
MICOS10, EEF1A1, IARS1, PDS5A, SLC1A5, PTPRK, SNRPF, SKIC3, DDX20, TMEM25, FRK, AAMDC, APP, OS9, ARMC6, MYO1D, CISH, HCFC1, PDIA3, SOCS3, AAAS, ICAM1, NDUFS1, XPOT, CUL4B,
PTPN1, UBASH3B, ATXN7L3B, KIF1A, AP3S1, UCK2, VAV1, PIK3C2B, ARRB1, YBEY, APBB2, TPM4, SLC39A11, ABCD3, MAPK9, LSR, S100A7, EXOC7, STUB1, EREG, CSNK1A1, HDAC6, ATAD1, FGR, P4HB,
NTRK2, PPP6C, NCK2, UBE2S, CAP2, STAT3, TUBA4A, NT5DC2, KRT86, DNAJB12, SULT1A4, YWHAQ, DNAJA1, COG7, NR3C1, RFC3, HSPA5, CSE1L, ELP1, MAPK8IP2, COQ8A, GAPDH, TELO2, DDX47, RPA2,
WDR6, SFXN3, SLFN13, DHCR24, FAR1, HSP90AB1, ITIH2, PRMT3, XPO5, EEF1A1P5, MRPL10, H1-10, HSPA2, HSD17B12, SDF2, PFKL, PDK1, EHD4, UBA2, AP2A2, HBA1, GRAP2, TUBB3, PFKFB3, PTCH1,
DNAJA2, HK2, NCLN, EIF2B5, EIF2B2, VAV3, TRAPPC5, GAB1, SPTLC1, BZW1, PLAA, FAF2, RPL4, EGF, AKT2, MTOR, XPO6, GRB2, STRAP, PUS1, UQCRC2, ADAR, VRK1, ITSN2, SNCA,
MAP1LC3A, ATP1A1, IDH3A, GRN, NCAPG, HYOU1, SLA, CLPP, ARL1, MUC1, ABL2, COG6, HADHB, COG1, EXOC8, TARS1, SKIC2, DPM1, LYN, CMSS1, LRP1, CANX, ATR, BUB3, TSLIG3A,
UTP15, RET, ACACA, SEL1L, MAP2K2, NDUFA9, PHGDH, SNX2, TECR, LONP1, RAB18, TUBB, KPNB1, DNAJA3, RPS6KA3, NLRP10, LCP2, S100A9, EIF3M, MRPL9, TM9SF3, ACTR2, AP3M1, BAG2, PRKCZ,
CRKL, FER, MAPT, EXOC6, GCLM, YES1, SOS2, THEM6, PRKCE, SH2B1, TLR2, SHC4, TNFRSF10D, AP2M1, STAT1, BCCIP, SH3GL2, LRRC40, SGSM2, ATAD3C, PELO, FBXO6, CDC25C, FDFT1, SMC2,
ZW10, AFG3L2, EWSR1, GBF1, HK1, HEATR3, UMPS, OAT, EIF3F, TOR1AIP1, PSPC1, BLK, PRKAG1, NCDN, EIF4G2, IPO13, CNP, PTPN22, TRMT1L, UBR4, ATP2A2, PRDX1, STAT2, CRK, MGST1,
BCLAF1, PIK3R3, PLD3, GNAS, MPC2, RIOK2, FN3KRP, SLFN11, CIP2A, CLU, DHRS7B, PTK2, AAMP, CLTA, SMC1A, SEC13, RPN1, THOP1, ACADSB, MMS19, HOOK2, NBEAL2, MAP2K4, HSP90B1, ERRFI1,
XPO7, TUBB4B, APRT, NUP85, EXOC6B, NDUFS3, IMMT, POLDIP2, ARHGEF7, SH3GL3, PHLDA1, CLPX, PDXDC2P, HBA2, TTC27, IPO7, PPP2R5C, PUM1, ACP1, CDH5, AK4, HELLS, PLCG1, XPO4, NRG1,
SOCS6, RANBP1, SCAMP3, TBK1, CTTN, MRM3, DNM2, IPO11, S100A7A, PPP6R1, TTI2, RER1, EIF2AK2, JAK1, ACTN4, UBE2G2, OSBP, MRTO4, TOR4A, MON2, ARF6, IPO8, UBC, ATAD3A, ATAD3B,
ATP5PB, COPA, PLK1, SULT1A3, SH3BGRL, SGPL1, AIFM1, MYO1C, TPM3, LGALS3, LARP4, SAMHD1, AP3D1, CERS2, CTBP2, STT3A, ARF4, PAK1, NTPCR, PC, PTGES3, ATXN10, DOP1B, TIMM50, SNRPD1,
NCAPH2, PRKDC, ACTA2, TAF4, CALR, TNFRSF10C, TUBB2A, RPRD1A, SAMM50, SMC3, ANKS1A, SCD, PYCR2, ATP5MG, EXOC5, NSF, SNX9, DIS3, SAAL1, CSNK2A1, CARS2, AP1B1, ARRB2, VARS1, DOK1,
ETF1, ARMC8, CDC37, TFRC, S100A7P3, DARS1, TAB1, SFN, AP2S1, RARS1, PPP2R5E, DYNC1LI1, ANKRD13A, DSG2, BLM, STAT5A, FADS2, CTNND1, PSMD2, CBL, STOM, RFC5, SUCLA2, COG4, PLS3,
AP1M2, TNK2, AP1M1, YWHAB, TGFA, EPS8, MAP3K3, LGALS1, ALCAM, GEMIN6, RANGAP1, ACOT9
